Organism: Homo sapiens
Source: miEAA, GO Annotations indirect mature

microRNAs (50):
- hsa-miR-1236-3p
- hsa-miR-1277-5p
- hsa-miR-185-5p
- hsa-miR-3125
- hsa-miR-3159
- hsa-miR-3163
- hsa-miR-370-3p
- hsa-miR-3916
- hsa-miR-4641
- hsa-miR-4643
- hsa-miR-4753-3p
- hsa-miR-4789-3p
- hsa-miR-548a-5p
- hsa-miR-548ab
- hsa-miR-548ad-5p
- hsa-miR-548ae-5p
- hsa-miR-548ak
- hsa-miR-548am-5p
- hsa-miR-548ap-5p
- hsa-miR-548aq-5p
- hsa-miR-548ar-5p
- hsa-miR-548as-5p
- hsa-miR-548au-5p
- hsa-miR-548ay-5p
- hsa-miR-548az-5p
- hsa-miR-548b-5p
- hsa-miR-548bb-5p
- hsa-miR-548c-5p
- hsa-miR-548d-5p
- hsa-miR-548h-5p
- hsa-miR-548i
- hsa-miR-548j-5p
- hsa-miR-548n
- hsa-miR-548o-5p
- hsa-miR-548t-5p
- hsa-miR-548w
- hsa-miR-548y
- hsa-miR-559
- hsa-miR-615-3p
- hsa-miR-6515-3p
- hsa-miR-653-5p
- hsa-miR-6809-3p
- hsa-miR-6859-5p
- hsa-miR-6869-5p
- hsa-miR-6882-3p
- hsa-miR-6893-3p
- hsa-miR-8485
- hsa-miR-874-3p
- hsa-miR-877-5p
- hsa-miR-889-3p

microRNA set: positive regulation of immune system process (GO:0002684)
